PID_MTOR_4PATHWAY
Rattus norvegicus, MSigDB C2, Enrichment Map gene sets

Note: members projected from human orthologs

Genes (64):
Rac1 Ddit4 Ulk2 Ccne1 Map2k2 Rictor Rps6ka1 Irs1 Mapkap1 Cycs Nras Raf1 Rragb Rhoa Prkca Tsc2 Kras Ywhag Ywhae Map2k1 Ppargc1a Pml Ikbkb Mlst8 Rragd
Pdcd4 Sspo Akt1 Bnip3 Ywhab Ywhah Mapk3 Eef2k Rragc Ulk1 Rptor Tsc1 Hras Eif4ebp1 Ywhaz Eif4e Mtor Sgk1 Eef2 Prr5 Poldip3 Cdk2 Atg13 Rrn3 Pld1
Mapk1 Srebf1 Yy1 Eif4a1 Pdpk1 Eif4b Pld2 Pxn Rraga Rb1cc1 Fbxw11 Sfn Akt1s1 Braf
